PMPCB
Homo sapiens, miEAA, NPInter mature

microRNAs (13):
hsa-miR-1914-3p, hsa-miR-2115-3p, hsa-miR-362-5p, hsa-miR-500b-5p, hsa-miR-501-3p, hsa-miR-516a-3p, hsa-miR-518d-3p, hsa-miR-518f-3p, hsa-miR-520a-3p, hsa-miR-520c-3p, hsa-miR-526a-5p, hsa-miR-548l, hsa-miR-655-3p
